Organism: Homo sapiens
Source: Harmonizome dataset GDSC Cell Line Gene Expression Profiles
Set type: cell line
Association: gene-cell line associations by differential expression of gene across cell lines
Measurement: gene expression by microarray

High expression (299):
RBL2, ARL3, AKTIP, TRIM8, KCNF1, ZMIZ1, RXFP3, CHD9, SLC66A3, HOXC4, WDR6, VDAC2, ASB13, U2AF2, RGL2, ZNF613, ABCA2, HOXC6, NEURL1, SEC24C, COL2A1, GREB1, ESR1, MED13L, ULK1,
ZNF207, DLG5, PGR, LCMT1, ZSWIM8, ZNF217, WDR26, KAT6B, CELSR2, DCAF8, RARA, H3C4, TPBG, TAL1, HOXC10, HOXC5, F7, YTHDF1, VPS52, MKS1, CRAT, TRPS1, CNTN2, ZNF512B, TLE3,
STN1, EEF1D, CDSN, RHOT1, COIL, ZBTB7A, PIGO, PDE8B, WRNIP1, CAMK2B, EMP2, WWP1, HSD17B1, ISOC2, MCF2L, RABGAP1, PREP, SCUBE2, LINC00312, IGFBP5, CUEDC1, TGM4, DIO1, SMS, ANKRD17,
HSPB8, RAB14, GTF2H3, GNG13, EFHD1, H2BC8, UCKL1, ACTL7B, GFUS, REST, ZNF350, SLK, PAQR6, SLC25A1, ATXN1, PLXNB1, NRIP2, BRD3, DCAF4, SOX13, RHBDL1, YTHDC1, SS18L1, PGM5, KDM4B,
EFNA2, LSM14B, RBM23, SUZ12, VEZF1, PTH1R, EIF4A3, TJP3, MUS81, AGXT, CCNG2, PMPCA, LRRC14, CARD14, CA12, KPNA1, RAE1, MXD4, PRR14, ZER1, GATA3, AR, KDM2A, PUF60, SLC9A8,
PRRC2B, PHACTR2, IL17RC, LMCD1, TULP4, TCEA2, VN1R1, BICRA, FTO, CACNA1I, OSBPL2, PBX1, BRAP, GDPD3, GNAS, INE1, VPS28, USP5, KRT23, LIN28A, ZNF76, BMPR1B, PSMD5, ZNF91, HCRTR1,
CAMK2G, ANAPC2, HOXC11, PPP1R3D, RPS24, SEMA3F, APBB2, ATP5F1E, SUPT6H, KL, KREMEN2, NXPE4, SOX12, CACNA1D, CLK2, CLDN9, TAF4, GAA, FKBP4, INPP4B, CDK12, ADRA2A, CISH, CAMKK2, PITX1,
CYP2B7P, EPN3, ETNK2, MED24, ABCC5, PPP4C, LRRN2, SCGB2A2, KLF8, BTG1, PPIF, FBXO9, RAB11FIP3, ADCY9, CCDC6, ASIC2, CARD9, KCNK5, RXRA, ZNF552, GABRE, ESRRB, CCDC106, ICAM5, FOXA1,
WWC3, INHBB, KRT32, NISCH, PTPA, NELFCD, DHCR24, MICU2, IGF1R, ITPK1, BMI1, LOC399491, N4BP2L2, SEMA3G, MAP6D1, PPP3CB, P2RX3, HSPBP1, SNED1, GAPVD1, ANP32CP, WAC, WNK1, SCGB1D2, WIPF2,
HOXC8, MCCC2, ZNF629, RALGPS2, GGNBP2, FLJ11710, DNAJC1, SIAH2, E4F1, NEBL, MAGI1, GRINA, DUSP14, PDIA2, SEC11A, MUC1, KCNK15, IPO4, MAGEA11, CINP, ADGRL1, TFF1, PSPC1, ABCB9, CPSF1,
OPA3, ABHD2, PSMD3, SEC16A, SLC14A2, RPL8, ABAT, SHARPIN, PDPK1, RAPGEFL1, AKAP1, CCN5, PRKAR2A, NDST2, RBM5, SPDEF, SCNN1B, ZNF710, STK11, LRRC3, TFAP2C, TCAP, CRHBP, ARHGEF15, EGR3,
BLTP2, RUSC2, COX6C, PGAP3, TCF7L1, RBBP8, HILPDA, TSPYL1, PTOV1, RHBDF1, VAPB, P3H4, CASC3, TAF11, ERAL1, DBNDD1, KRT81, NPPC, FOXO3, CHD8, ENTPD2, RHOD, KIAA0513, RAB17

Low expression (206):
COPS5, MDH2, CDC14B, DPYSL2, POLB, STYXL1, RAB2A, ATP6V1B2, POLR3D, NOC2L, DLC1, CCNG1, USP14, SDCBP, GEMIN8, GSTP1, MPV17, AKR1B1, UBE2D2, TMX4, ABCC4, COPS6, RGS14, SMPD1, PPARA,
SDHAF3, MPP1, TBL2, MAK16, PARK7, ZFP64, CAPRIN2, GCC2, PARP4, PLAA, ARFGEF1, GSR, NUDC, FDX1, AP4E1, FNTA, CTBS, TGS1, MFHAS1, SAP30L, OPN3, HSD17B11, BNIP1, CENPI, LGTN,
CLCN4, MAP2K4, STK17A, SRR, DCTN6, EIF2AK2, VDAC3, FOSL1, HUS1, IMPA1, EPB41, PRKACB, COX10, SMG1, KIF13B, RSPH14, GPN2, DTX2P1-UPK3BP1-PMS2P11, ENTPD4, ANGPT1, TPRKB, LPIN2, MOCS3, LINC00869, NUDT6,
IFNAR2, RPP30, HARS1, CTSO, NARS2, DNAJC10, DNMBP, PFKP, NIPBL, FAM3C, GOLGA7, YTHDF3, NMI, STRAP, GABBR1, XRCC4, RNF170, PMS2P2, OR2H2, LIAS, PSMD12, AFG3L2, CEP192, ELAC2, HPS5,
KLHL7, NDUFV2, ME2, MBTPS2, SPTBN1, THOC1, AGPAT5, TMOD1, GPR37, TBL1X, TMSB15A, PMPCB, HSPA4L, DERA, KDSR, PIGL, METTL5, DHRS7, DOLPP1, MADCAM1, PSMG2, FTSJ3, OAS1, MAPRE3, DLL3,
MAP4K4, PRCP, MED7, PPP2R2D, PBX3, PCM1, SACS, SEH1L, WDR45B, MSRA, ITGB3, ARMC1, PLK3, CEP76, NXN, B4GALNT1, EIF4H, RER1, CCDC90B, MC2R, NDUFA6, PODXL, LEFTY1, H6PD, AMACR,
PECR, GTF2E2, CPS1, OXNAD1, GRIA3, PRSS12, SMCHD1, SPATA6, PRKD3, KCNMB4, DIAPH2-AS1, ERAP1, GADD45A, RBM7, ACOT7, PSMC2, WRN, ZEB1, PRKCA, PSAT1, F2R, BTN3A3, FMNL2, AP4M1, OPCML,
APC, PTX3, LDHA, RELN, PRKAG2, INSIG2, ARL2, CAPN3, ZNF423, PML, TNFAIP8, UPP1, AASS, PLSCR4, SLC35G2, SPDL1, EEF1E1, PPP2CB, ATP5MC1, ASH2L, BTG3, BCL2, LIMS1, TMEM14B, PSMA1,
PTTG1, HINT1, GADD45GIP1, IRF7, MAP2K1, SLC25A37

Set: EFM-19
